ATP-dependent FeS chaperone activity
Pseudomonas aeruginosa PAO1, Gene Ontology annotations

Binding to and delivering metal ions to a target protein, driven by ATP hydrolysis.

Identifier: GO:0140663
Synonyms: ATP-dependent FeS carrier activity
Parent terms: is a metallochaperone activity; is a ATP-dependent activity
Aspect: molecular function
Evidence codes: IEA electronic annotation

Genes annotated directly (1):
- PA3481 (hypothetical protein): enables, IEA
